# intake

Organism: Homo sapiens
Source: Harmonizome dataset GeneRIF Biological Term Annotations
Set type: biological term
Association: gene-biological term associations from literature-supported statements describing functions of genes
Measurement: association by literature curation

Genes (273):
ABCA1, ABCC2, ABCG1, ACE, ACE2, ACSL1, ADD1, ADH1B, ADH1C, ADIPOQ, ADORA2A, ADRB2, AGRP, AGT, AGTR1, AKR1C2, ALB, ALDH2, ALOX5AP, ALPL, ANXA6, APLN, APLNR, APOA1, APOA2,
APOA4, APOA5, APOB, APOC3, APOE, APP, AVP, AVPR1A, AVPR2, BDNF, BST1, C1QTNF4, C3, CAMKK2, CASP9, CASR, CAT, CCK, CD40LG, CDH1, CDKAL1, CDKN2A, CETP, CFTR, CHI3L1,
CHRNA3, CHRNA5, CHRNB4, CLOCK, CLPS, CNR1, CNR2, COMT, CRH, CRHR1, CRP, CRY1, CRY2, CSMD1, CST3, CTSS, CXCL8, CYP11B2, CYP19A1, CYP1A1, CYP1A2, CYP1B1, CYP2A6, CYP2C9, CYP2E1,
CYP4A11, CYP7A1, DIO2, DKK1, DNMT3B, DRD1, DRD2, DYRK1A, EEF2, ENPEP, ESR1, ESR2, F3, F7, FABP2, FADS1, FADS2, FASLG, FASN, FFAR4, FGF23, FLT1, FOXA3, FTO, GABRA2,
GAD2, GAL, GALP, GALR1, GALT, GC, GCG, GGCX, GGT1, GH1, GHRL, GHSR, GIPR, GNB3, GNMT, GPX1, GPX4, GRIN2A, GRIN2B, GSTA1, GSTM1, GSTP1, GSTT1, HBA1, HFE,
HMGCR, HMOX1, HSD11B1, HSD17B1, HTR2C, HTR4, IAPP, ICAM1, IGF1, IL10, IL1B, IL6, IL6R, ING4, INS, IPMK, ITLN1, KCNJ1, LCAT, LCN2, LCT, LEP, LEPQTL1, LEPR, LIPC,
LPA, LPL, LRP1, LRP5, LRRK2, LTA4H, MAPT, MBL2, MC3R, MC4R, MED1, MIR142, MLH1, MMP9, MPO, MTHFD1, MTHFR, MTNR1B, MTOR, MTR, MTRR, NAMPT, NAT1, NAT2, NFE2L2,
NFKB1, NFKBIA, NOS2, NOS3, NOX4, NPPA, NPPB, NPR1, NPW, NPY, NPY1R, NPY5R, NQO1, NUCB2, OPRL1, OPRM1, OXT, PDE3B, PEMT, PLA2G4A, PMCH, PNOC, PNPLA3, POMC, PON1,
PPARA, PPARG, PPARGC1A, PRDX3, PRKAA1, PRKAB1, PROK2, PROKR2, PTGDS, PTH, PYY, QRFP, RBP4, RGS6, RLN3, RPS6KB1, SCD, SCNN1A, SCNN1B, SCNN1G, SECISBP2, SELENOF, SERPINE1, SH2B1, SHBG,
SHMT1, SIRT1, SLC12A1, SLC22A3, SLC26A4, SLC2A2, SLC2A9, SLC6A3, SLC6A4, SMUG1, SNCA, SNCAIP, SOD2, SOST, SSTR2, STRN, SULT1A1, TAS2R38, TBXA2R, TCF7L2, TF, TFAP2B, TG, TGFB1, THBS1,
TLR4, TNF, TNIP1, TP53, TRPC4, TRPM6, TRPM7, TTR, TUB, TYMS, UBIAD1, UCP1, UGT1A1, VASP, VDR, VKORC1, WASL, WNK1, WWC1, XPA, XPC, XRCC1, ZNF410
